GO term: uropod
Species: Homo sapiens
Database: Gene Ontology annotations
Description: A membrane projection with related cytoskeletal components at the trailing edge of a cell in the process of migrating or being activated, found on the opposite side of the cell from the leading edge or immunological synapse, respectively.
Identifier: GO:0001931
Synonyms: uropodium
Parent terms: is a plasma membrane bounded cell projection; part of cell trailing edge
Child terms with annotated genes: uropod membrane (2)
Aspect: cellular component
Evidence codes: IDA direct assay; IEA electronic annotation; ISS sequence or structural similarity; TAS traceable author statement

Genes annotated directly (9):
- MYH9 (myosin heavy chain 9): located in, IDA PMID:15064761; IEA
- FLOT1 (flotillin 1): located in, IDA (part of T cell) PMID:21696602; IEA
- PIP5K1B (phosphatidylinositol-4-phosphate 5-kinase type 1 beta): located in, IDA PMID:20442317
- SPN (sialophorin): located in, ISS; IEA
- SELPLG (selectin P ligand): located in, IDA (part of T cell) PMID:21696602
- FLOT2 (flotillin 2): located in, IDA (part of T cell) PMID:21696602; IEA
- DNM2 (dynamin 2): located in, IDA PMID:18480402; IEA
- PIP5K1C (phosphatidylinositol-4-phosphate 5-kinase type 1 gamma): located in, TAS PMID:19889969; IEA
- BST1 (bone marrow stromal cell antigen 1): located in, IDA (part of neutrophil) PMID:15328157

Genes annotated directly: located in, IEA (5):
EZR, ICAM2, ICAM5, MSN, PSTPIP1

Further genes annotated to more specific terms (1):
- SCIMP (SLP adaptor and CSK interacting membrane protein)
